Cell type: Epithelial cell, Blood, Esophageal Squamous Cell Carcinoma
Species: Homo sapiens
Database: CellMarker 2.0
Cell Ontology: CL:0000066
Papers: Integrated single-cell transcriptome analysis reveals heterogeneity of esophageal squamous cell carcinoma microenvironment. Nature communications 2021 (PMID 34921160)
Tissue: Blood
Condition: Esophageal Squamous Cell Carcinoma

Marker genes (5):
- KRT17 (keratin 17): experiment (PMID 34921160)
- EPCAM (epithelial cell adhesion molecule): experiment (PMID 34921160)
- SPRR3 (small proline rich protein 3): experiment (PMID 34921160)
- KRT8 (keratin 8): experiment (PMID 34921160)
- KRT7 (keratin 7): experiment (PMID 34921160)
